Organism: Drosophila melanogaster
Source: Gene Ontology annotations
Aspect: molecular function
Evidence codes: IBA biological aspect of ancestor; IDA direct assay; IEA electronic annotation; IMP mutant phenotype; ISS sequence or structural similarity

Genes annotated directly (9):
- sxe2 (sex-specific enzyme 2): enables, IEA; ISS
- CG11029 (uncharacterized protein): enables, IEA
- CG7365 (uncharacterized protein): enables, IEA
- Lip4: enables, IEA; ISS
- bmm (brummer): enables, IDA PMID:16054079; IDA PMID:31164391; IEA; IBA
- mag (magro): enables, IMP PMID:22197324
- dob (doppelganger von brummer): enables, IEA; IBA; ISS PMID:16054079
- Hsl: enables, IEA; ISS; IBA
- Lip3: enables, IDA PMID:31403166

Genes annotated directly: enables, ISS (47):
- CG4267 (uncharacterized protein)
- CG6675 (uncharacterized protein)
- CG17191 (uncharacterized protein)
- CG31091 (uncharacterized protein)
- CG6271 (uncharacterized protein)
- CG5665 (uncharacterized protein)
- CG7329 (uncharacterized protein)
- CG17097 (uncharacterized protein)
- CG11598 (uncharacterized protein)
- CG6283 (uncharacterized protein)
- CG5162 (uncharacterized protein)
- CG6296 (uncharacterized protein)
- CG2772 (uncharacterized protein)
- Lip1
- CG6277 (uncharacterized protein)
- CG4582 (uncharacterized protein)
- CG18641 (uncharacterized protein)
- CG6753 (uncharacterized protein)
- CG13562 (uncharacterized protein)
- CG18284 (uncharacterized protein)
- CG6431 (uncharacterized protein)
- CG13282 (uncharacterized protein)
- CG11600 (uncharacterized protein)
- CG31089 (uncharacterized protein)
- CG8093 (uncharacterized protein)
- CG6295 (uncharacterized protein)
- CG5966 (uncharacterized protein)
- CG34447 (uncharacterized protein)
- CG11608 (uncharacterized protein)
- CG1986 (uncharacterized protein)
- CG11406 (uncharacterized protein)
- CG6472 (uncharacterized protein)
- CG18301 (uncharacterized protein)
- CG17292 (uncharacterized protein)
- CG3635 (uncharacterized protein)
- CG31872 (uncharacterized protein)
- CG18258 (uncharacterized protein)
- CG18530 (uncharacterized protein)
- CG6847 (uncharacterized protein)
- Lip2
- CG31871 (uncharacterized protein)
- CG34448 (uncharacterized protein)
- CG10357 (uncharacterized protein)
- CG17192 (uncharacterized protein)
- CG18302 (uncharacterized protein)
- CG10163 (uncharacterized protein)
- CG7367 (uncharacterized protein)

Shown not to apply (1):
- Lip3 : enables, IDA PMID:35821816; IMP PMID:35821816

Further genes annotated to more specific terms (1):
inaE

GO term: triacylglycerol lipase activity
Catalysis of the reaction: a triacylglycerol + H2O = a diacylglycerol + a fatty acid + H+.
Identifier: GO:0004806
Synonyms: TAG activity; triglyceride lipase activity
Parent terms: is a lipase activity; is a carboxylic ester hydrolase activity
Child terms with annotated genes: lipoprotein lipase activity (1)
